Relations of Homo sapiens MMRN1 in curated interaction databases, through Pathway Commons

MMRN1 interacts with ACP3 (IntAct/BioGRID) [PMID 26186194, 28514442, 33961781]; ALOX12B (BioGRID) [PMID 33961781]; APOE (IntAct/BioGRID) [PMID 26186194, 28514442, 33961781]; AZGP1 (BioGRID) [PMID 33961781]; CDKN2A (IntAct/BioGRID) [PMID 17955473]; CDSN (IntAct/BioGRID) [PMID 26186194, 28514442, 33961781]; CEP57 (BioGRID) [PMID 23443559]; CST6 (IntAct/BioGRID) [PMID 26186194, 28514442]; CTSH (IntAct/BioGRID) [PMID 26186194, 28514442, 33961781]; CTSV (IntAct/BioGRID) [PMID 26186194, 28514442, 33961781]; ECM1 (IntAct/BioGRID) [PMID 26186194, 28514442]; F5 (IntAct/BioGRID/HPRD) [PMID 15452129, 26186194, 28514442, 33961781]; GATA3 (IntAct) [PMID 26028330]; H1-2 (IntAct/BioGRID) [PMID 30021884]; H1-5 (IntAct/BioGRID) [PMID 30021884]; IGSF8 (IntAct/BioGRID) [PMID 28514442, 33961781]; KPRP (IntAct/BioGRID) [PMID 26186194, 28514442, 33961781]; RNASE7 (IntAct/BioGRID) [PMID 26186194, 28514442, 33961781]; S100A7 (BioGRID) [PMID 26186194]; SBSN (BioGRID) [PMID 33961781]; SERPINB4 (IntAct/BioGRID) [PMID 28514442]; TP53 (BioGRID) [PMID 32807901]; ZGRF1 (IntAct/BioGRID) [PMID 30021884].